Vanrija humicola: curated Gene Ontology annotations
Source: UniProt-GOA
Evidence codes: EXP inferred from experiment; IDA direct assay; IMP mutant phenotype; ISS sequence or structural similarity

peroxisomal matrix (cellular component, GO:0005782)
- DDO (D-aspartate oxidase): located in, EXP PMID:9545602; located in, ISS

peroxisome (cellular component, GO:0005777)
- DDO: located in, IDA PMID:9545602

D-amino acid catabolic process (biological process, GO:0019478)
- DDO: involved in, IDA PMID:8645733; involved in, IDA PMID:15115779; involved in, IMP PMID:16278929

cellular detoxification (biological process, GO:1990748)
- DDO: involved in, IMP PMID:16278929

nitrogen utilization (biological process, GO:0019740)
- DDO: involved in, IMP PMID:16278929

D-aspartate oxidase activity (molecular function, GO:0008445)
- DDO: enables, IDA PMID:8645733; enables, IDA PMID:15115779; enables, EXP PMID:26519738

D-glutamate oxidase activity (molecular function, GO:0047821)
- DDO: enables, EXP PMID:26519738; enables, EXP PMID:8645733; enables, EXP PMID:15115779
